Organism: Homo sapiens
Source: Enrichr library Rare Diseases AutoRIF Gene Lists
Set type: genes associated with a disease
Resource: https://amp.pharm.mssm.edu/geneshot/

Genes (76):
UCP2, EPM2A, PTH, KY, AARS1, MTOR, HMOX1, G6PD, APAF1, UCN, NBAS, CYP2C9, RPE, MIA, REN, MARS1, PPARGC1A, CYP2C19, CYP3A5, SMS, INS, POLG, EIF2AK3, PRSS1, PCSK9,
RHO, ULK1, TFAM, MT-CYB, HBA1, MMP3, CEL, TAFAZZIN, DNM2, OPA1, LARS2, GDF15, TWNK, CRP, GAL, MTM1, CETP, PRKN, NOTCH3, CYP2D6, MGA, P2RX2, SACS, PAH, POLE,
SOD2, POMC, NOS3, HIRA, TERT, PUS1, FGF21, SLCO1B1, HSPA5, BAX, NRF1, ASL, PAPPA, CYP3A4, GAA, MAL, PGC, ACADVL, GPX1, SIRT1, BORA, POLG2, ACE, MCAT, SIL1,
MPO

Set: Mitochondrial myopathy with diabetes
